microRNA set: GO0005694 chromosome
Species: Homo sapiens
Database: miEAA, miRWalk GO mature

microRNAs (81):
hsa-let-7b-5p, hsa-miR-32-5p, hsa-miR-182-5p, hsa-miR-17-5p, hsa-miR-28-5p, hsa-miR-19b-3p, hsa-miR-193b-3p, hsa-miR-320a-3p, hsa-miR-196b-5p, hsa-miR-130b-3p, hsa-miR-340-5p, hsa-let-7e-5p, hsa-miR-20a-5p, hsa-miR-98-5p, hsa-miR-25-3p, hsa-miR-23b-3p, hsa-miR-27b-3p, hsa-miR-185-5p, hsa-miR-1-3p, hsa-miR-320b, hsa-miR-24-3p, hsa-miR-339-5p, hsa-miR-125b-5p, hsa-miR-1301-3p, hsa-miR-106b-5p,
hsa-miR-30e-5p, hsa-miR-484, hsa-miR-149-5p, hsa-miR-141-3p, hsa-miR-590-3p, hsa-let-7a-5p, hsa-miR-625-5p, hsa-miR-18a-3p, hsa-miR-324-5p, hsa-miR-21-5p, hsa-miR-197-3p, hsa-miR-152-3p, hsa-miR-183-5p, hsa-miR-301a-3p, hsa-miR-324-3p, hsa-miR-375-3p, hsa-miR-16-5p, hsa-miR-26a-5p, hsa-miR-423-5p, hsa-let-7c-5p, hsa-miR-151a-5p, hsa-miR-615-3p, hsa-miR-186-5p, hsa-miR-192-5p, hsa-miR-92a-3p,
hsa-miR-127-3p, hsa-miR-148b-3p, hsa-miR-30a-5p, hsa-miR-361-5p, hsa-miR-26b-5p, hsa-miR-27a-3p, hsa-miR-128-3p, hsa-miR-10b-5p, hsa-miR-335-5p, hsa-miR-760, hsa-miR-124-3p, hsa-miR-7-5p, hsa-miR-215-5p, hsa-miR-23a-3p, hsa-miR-3200-3p, hsa-miR-151a-3p, hsa-miR-1260b, hsa-miR-296-3p, hsa-miR-92b-3p, hsa-miR-146b-5p, hsa-miR-93-5p, hsa-miR-877-3p, hsa-miR-93-3p, hsa-miR-155-5p, hsa-miR-423-3p,
hsa-miR-34a-5p, hsa-miR-222-3p, hsa-miR-103a-3p, hsa-miR-142-3p, hsa-miR-877-5p, hsa-miR-502-5p
